Organism: Rattus norvegicus
Source: Rat Genome Database disease ontology annotations
Evidence codes: ISO sequence orthology

Genes annotated directly (1):
- Taf13 (TATA-box binding protein associated factor 13): ISO from OMIM; ISO from ClinVar PMID:25741868

Disease: autosomal recessive intellectual developmental disorder 60
An autosomal recessive intellectual developmental disorder that has material basis in homozygous mutation in the TAF13 gene on chromosome 1p13.
Identifier: DOID:0081222
Synonyms: INTELLECTUAL DISABILITY, AUTOSOMAL RECESSIVE 60; Mental Retardation, Autosomal Recessive 60; MRT60; TAF13-RELATED CONDITION
Parent terms: is a autosomal recessive intellectual developmental disorder
